# MAPK cascade (GO:0000165)

Organism: Rattus norvegicus
Source: miEAA, GO Annotations indirect mature

microRNAs (15):
rno-let-7a-5p rno-miR-290 rno-miR-1-3p rno-miR-190a-5p rno-miR-24-3p rno-miR-378a-3p rno-miR-320-3p rno-miR-146a-5p rno-miR-200a-3p rno-miR-27b-3p rno-miR-143-3p rno-miR-9a-5p rno-miR-18a-5p rno-miR-350 rno-miR-203a-3p
